# Symbiosome

Organism: Homo sapiens
Source: Harmonizome dataset COMPARTMENTS Text-mining Protein Localization Evidence Scores 2025
Set type: cellular component
Association: protein-cellular component associations from automated text-mining of biomedical literature
Measurement: association by text-mining

A double-enveloped cell compartment, composed of an endosymbiont with its plasmalemma (as inner envelope) and a non-endosymbiotic outer envelope (the perisymbiontic membrane). (Gene Ontology, GO_0043659)

Genes (480):
NLRX1, SLC26A2, SLC11A1, NIFK, NUP85, NIN, TCF20, ERICH6B, SH2D3A, GUSB, LIPM, MSRB2, BNIP2, NPC2, EXO5, DUSP11, SLC50A1, CALM3, MLEC, SLC2A12, CALML3, SLC2A8, FBP1, TXK, CALML6,
CALML4, CALML5, AQP6, GLUL, CAMLG, FLOT2, VPS39, LAMTOR5, MYB, MTR, NFS1, NPC1, LOC102724560, RAB5A, URB2, VPS11, ATP12A, ATP4A, SELENBP1, HSPD1, RAB3C, NPL, RERG, FEN1, SYMPK,
SPCS3, RACK1, SLC39A1, NINJ1, GEMIN6, NFYA, NUP133, ADIG, SERPINF2, SLC48A1, SLC15A4, NIP7, SLC31A1, GIPC1, NHS, ASNS, CHAC2, ERN2, ADH5, SLC11A2, UGDH, EEF1A1, PRODH, HSD17B14, EEF1A2,
TFF3, NFYB, HM13, OPN1LW, AGFG1, MIPEP, PGLYRP1, STXBP6, HPGDS, AQP7, HBS1L, PAPSS1, TMEM37, MYC, TRAPPC2, RAD51, NCKAP1, SLC36A2, RIC1, DAOA, NPFFR2, RAB4A, RAB1A, TNFRSF10B, TAX1BP3,
GLRX, RAB2A, SEC11C, LSM4, NFYC, SEC11A, AJAP1, AGL, SPCS1, HSPA4, TRAPPC10, VIPAS39, VPS16, CRISP1, TBL1X, DNAH8, SLC30A5, ATP6V0B, APLF, CRISP2, SMARCA2, IMMT, ALDH18A1, EXOC7, UGT2B11,
GRPEL1, PGBD4, INSRR, UGT2B28, NTSR1, UGT2A3, UGT2B10, UGT2A2, SLC4A7, CRISP3, UGT1A5, BNIP5, ABCD2, SLC25A3, CSTF3, SYT3, VDAC1, RHD, MAT1A, LACTB, CCNL2, UGT2B4, PAPSS2, RBMS1, UGT1A3,
CHMP4B, UGT2B15, CALU, MINDY4, RAB32, SETX, ZNF346, TIGD4, RHCE, SLC5A6, UGT2B17, ZNF79, SLC30A6, URB1, CDC42EP5, CHIA, NLRC3, CCL16, ATP8A2, SLC12A6, UGT3A2, ATP6V1A, BAZ2A, UGT1A9, SLC36A1,
HSPE1, CA14, UGT3A1, CABLES2, KDELR1, CHIT1, CBX1, CTSL, DMBT1, UGT2B7, RPEL1, ATP8A1, SLC26A1, INO80, ALDH4A1, SLC2A6, LAMP1, SLC47A1, HSD17B12, BTAF1, PKD1, OSER1, RPE, NOC2L, FBF1,
PLEKHG5, YBX1, ADH6, ACOT13, NGB, SUGP1, RAB8A, CHD7, AQP11, F8, CKAP2, LINS1, PISD, OAT, ADH1C, NGLY1, PHGDH, AQP8, TRIR, THRSP, NCBP2AS2, TCL1B, SEMA4F, PLAT, TRAM1L1,
RPS7, SMARCA4, STXBP5, GLE1, HSP90AA1, GOLGA7B, NPTXR, DMGDH, WAS, RPL11, GP2, NUP42, EXD1, NUDT15, BCKDHA, ZKSCAN7, HAL, VKORC1, RAB3B, MAG, CSTF2, UGT1A7, UGT1A8, CYB561, UGT1A10,
RPL22, TXN2, IGSF9, TRPA1, PCDHB16, PHETA1, PYCR2, AOX1, EXOC2, UGT1A4, MAT2A, UGT1A1, ADH7, MYOF, MORN2, SLC7A9, TBC1D1, GIN1, CHST15, ACO1, GRM4, UGT1A6, FDX1, CLYBL, MSRA,
AHCY, MTM1, THAP12, PYDC1, MDH2, TFAP2A, ZC3H8, IMPDH2, SLC6A6, CYFIP2, DERL1, RAB5B, AQP10, ABHD14B, TRAF4, RPL7, CYGB, NDUFS7, DHRS11, YME1L1, SHMT1, RAX, ADORA3, HSD17B8, NDNF,
ADCY10, OTOF, EBF3, MB, GDA, CRY1, ENTPD1, P4HA2, DHH, AZIN2, ADH1B, ALS2, RHCG, GBE1, RAB11A, ANXA8L1, ZBTB25, PRPS1L1, EXOC5, PLPP6, CBLN1, FDFT1, TRNAU1AP, CALR, SKP1,
GRIK4, VTA1, ACO2, HSP90AB1, BTG1, KRTAP11-1, TIMELESS, TGFBRAP1, P4HA1, SNAPIN, EXOC8, CUZD1, EBF2, SLC38A9, EXOC1, ARRDC2, MAN2B1, SCARB2, ACOD1, CDK20, TPT1, AQP3, CIAO3, TPI1, ACLY,
SLC26A6, LGSN, SERTAD3, PLS1, GPR75-ASB3, TRIT1, HNF1B, LMBR1, ERI3, COPG1, SLC30A1, GIT1, PXDN, GBP1, KRT15, NKIRAS1, TPM3, SLC20A1, STYXL1, MAP2K5, GABARAPL2, SLC35B3, PNPLA7, SLC6A11, EXOC6,
TYW1, EXOC3, FMN1, EXOC4, TMEM132D, GABARAPL1, HVCN1, PAICS, CNTN5, SLC26A3, ENTPD2, RAX2, GOLT1B, RHAG, VAMP7, CCL13, VIPR1, WASF1, NOD1, SLC26A11, NMRAL1, PGLYRP4, RAB6A, DACT1, TMED4,
REXO4, TMEM131, PSMD5, ADH1A, HCFC1, GRN, TRPV6, MFHAS1, TBXAS1, PCDHGA5, TMED7-TICAM2, ADCY8, CS, GAST, NOD2, C1QTNF4, MT1E, USH2A, TRAPPC12, GSN, TREH, GRIK5, IFNW1, DCT, C3,
PLBD1, LGALS3, CHORDC1, LYZ, ERVFRD-1, FAIM, TKTL1, AMY2B, SGCZ, LGMN, DHRS2, SLC34A1, LRP3, LRPAP1, PLGLB1, PFAS, ARG2, ALOX5, CRIP3, PCBP4, NPC1L1, CD163L1, PIDD1, TPRN, ANAPC15,
ARL14, IMPA2, VCX, PRDX5, RTN4R, RETSAT, GMPS, VSIG2, HSPB6, AMY1B, B3GALT5, AGO1, NKIRAS2, PNKP, FA2H, PAH, AMY2A, UXS1, NIM1K, BCL11B, CCT4, LAX1, PGP, TNFRSF11A, PSTK,
CERK, SRRT, MED12L, FILIP1, CA7

Link: http://amigo.geneontology.org/amigo/term/GO:0043659
